# UCCGUUU

Organism: Homo sapiens
Source: miEAA, miRBase Seed family mature

microRNAs (1):
hsa-miR-1468-5p
